lactate transport
Escherichia coli K-12, Gene Ontology annotations

The directed movement of lactate into, out of or within a cell, or between cells, by means of some agent such as a transporter or pore. Lactate is 2-hydroxypropanoate, CH3-CHOH-COOH; L(+)-lactate is formed by anaerobic glycolysis in animal tissues, and DL-lactate is found in sour milk, molasses and certain fruit juices.

Identifier: GO:0015727
Parent terms: is a monocarboxylic acid transport; is a organic hydroxy compound transport
Child terms with annotated genes: lactate transmembrane transport (2)
Aspect: biological process
Evidence codes: IEA electronic annotation

Genes annotated directly (2):
- glcA (glycolate/lactate:H(+) symporter GlcA): involved in, IEA
- lldP (lactate/glycolate:H(+) symporter LldP): involved in, IEA
